integrin alpha4-beta7 complex
Homo sapiens, Gene Ontology annotations

An integrin complex that comprises one alpha4 subunit and one beta7 subunit.

Identifier: GO:0034669
Synonyms: alpha4-beta7 integrin complex
Parent terms: is a integrin complex
Aspect: cellular component
Evidence codes: IBA biological aspect of ancestor; IDA direct assay; IPI physical interaction

Genes annotated directly (2):
- ITGA4 (integrin subunit alpha 4): part of, IDA (part of T cell) PMID:18308860; IPI PMID:22232704; IDA PMID:23986478; IBA
- ITGB7 (integrin subunit beta 7): part of, IDA (part of T cell) PMID:18308860; IPI PMID:22232704; IDA PMID:23986478
